Structure: M.dlpp
Species: Caenorhabditis elegans
Database: Alliance of Genome Resources curated wild-type expression
Description: Post-embryonic cell of pedigree M.dlpp.
Identifier: WBbt:0007168
Parent terms: is a post-embryonic cell; is a body wall muscle cell from M lineage; is a DLL muscle

Genes expressed here (4):
- let-381 (Forkhead box protein F): (Nematoda Life Stage, immunohistochemistry) PMID:20335356
- fozi-1 (Formin-homology and zinc finger domains protein 1): (Nematoda Life Stage, immunohistochemistry) PMID:17138663
- hlh-8 (Twist-related protein): (Nematoda Life Stage, in situ reporter) PMID:9716413; (Nematoda Life Stage, immunohistochemistry) PMID:9716413
- lin-12 (lin-12/Notch intracellular domain): (Nematoda Life Stage, in situ reporter) PMID:8647389
